peroxisomal importomer complex
Schizosaccharomyces pombe, Gene Ontology annotations

A protein complex responsible for transporting proteins into the peroxisomal matrix. An example of this complex is Pex14 found in S. cerevisae which has 9 core components and 12 transient interaction partners.

Identifier: GO:1990429
Synonyms: peroxisomal import pore; peroxisomal protein import machinery
Parent terms: is a transporter complex
Aspect: cellular component
Evidence codes: IBA biological aspect of ancestor; ISO sequence orthology

Genes annotated directly (3):
- pex13 (peroxin 13): part of, IBA
- pex14 (protein Pex14): part of, IBA
- pex8 (protein Pex8): part of, ISO
